Organism: Homo sapiens
Source: Harmonizome dataset Allen Brain Atlas Adult Human Brain Tissue Gene Expression Profiles
Set type: tissue
Association: gene-tissue associations by differential expression of gene across tissues
Measurement: gene expression by microarray

High expression (318):
SOX14, PLA2G4E, GAL3ST2, ENHO, SP5, LMO7DN, CIROZ, TUBG1, OTX2, CTSE, AKIP1, IRX6, OR3A2, TAL1, LEF1, DMBX1, LGR5, SCARF2, CCDC91, CHRNA5, FLJ13224, SLC6A12, LHX9, GREM2, NPPC,
CHRDL2, PLSCR5, ADGRG2, WNT5B, PADI4, CTSK, LOC727799, ASIC4, ELMOD1, EPHA8, VARS1, LOC100129455, TLX2, GAD1, GATA3, SLC16A14, KRTAP3-1, MACROD1, OR4N2, POU4F1, SLC38A8, INSL5, CHAC1, HAS1, PCDH18,
CATSPER4, MRPL34, RAD54B, DHX57, CCDC178, CADM2, THSD7A, IL10RB, FBXL21P, CLDN16, CHRM2, LOC732272, MCAT, OR2T12, CCDC163, MAB21L2, KIRREL1, THAP4, LYPD6B, ASIC1, SEMA3E, ALKBH8, TMEM229A, OR2T34, ISM1,
MEI1, CAMTA1, TTC29, BMP3, TMEM101, PLA2G1B, UCN, NPPB, COX6A1, PLAUR, KRTAP10-7, TCHH, ARL6IP4, POLR1HASP, ASCL1, GRIP2, IL17A, DCAF12L2, RAB5B, FRA10AC1, LOC90246, MXRA5, VSIG1, PAICS, GALNT14,
BRI3, GATA6, PCDHGA1, RERGL, TDRD5, LTBR, RILP, NAALAD2, IGSF3, LHFPL3, KIT, ANO4, CASC15, STK32B, XIST, CYLD, VSIG2, KLK4, CYB561A3, PIWIL2, NEXN, ANKRD22, EXTL2, CCDC40, WNT3,
LOC389607, LMO1, LOC643923, OR51S1, HPGD, INSYN1, PTMS, CXCL1, ICAM3, ITIH3, COCH, NLRP4, ZNF185, NPR3, ACTL8, TAFA5, COXFA4L2, SHOX2, PIK3R4, KRTAP4-11, RDH12, VASH2, UGP2, SLC1A7, KIZ,
TAFA4, SCP2, ADH1C, LYPD6, TRIM66, ASF1B, WWC2-AS2, ZC3HC1, HEXIM1, LYPD5, CEACAM21, HS3ST3B1, GNPTG, MRPL27, SIPA1L2, B4GALT6, PDIA6, GATA2, TLR6, COX6B2, TMEM50B, ST8SIA6, F11, BDH2, FDX1,
ALK, NPHS2, OR8U9, IL15RA, SERPINE1, NOG, GABRP, OR6K2, GRIK1, ACTL7A, GIMAP7, UBAP1, ANKRD42, ITGB3, THOC6, TCF7L2, GLO1, ENDOU, TSPAN12, ATG9B, MCRIP2, OR4A15, ABTB3, JCHAIN, GIMAP6,
P2RY8, TSPAN2, LAPTM4B, TRPT1, TMEM243, RSRC1, LINC00334, EGFL6, ALKBH1, PCP4L1, NOTCH3, SEC14L4, PAX7, TRUB2, CD83, AQP6, ADGRF2P, INSM2, CRYBG1, KCNE1, FOXP2, HCN3, WLS, AKR1C1, KCNN4,
HYAL2, STPG1, GRM8, STARD7, FAR2P1, LPIN2, IFNA1, GPC3, SLC4A9, PCOLCE2, TRMO, CMTM1, EBF3, ATP6AP2, STARD10, TMC4, VGF, ACP6, NTNG1, RIMBP3, NINJ1, ARMC1, NR1H2, SYNPR, MAGEB1,
SYNDIG1L, FAM110A, PAIP2B, SPMIP5, MCF2, TCFL5, RCC1L, TNMD, SLC6A13, COX5B, CLEC4M, TNS2, ATAD2, ACTRT1, SPAM1, LOC643085, HTR1B, CRYGD, TAF11, NME8, ZNF853, ITM2A, TRIM40, RABGGTA, TMCC2,
OVOS1P, PLLP, TEX264, LOC642441, ATIC, EEPD1, RNMT, HEPH, MSRB2, KIF6, SLC25A6, IMPG2, CCL15, GREM1, RAPGEF3, PRSS47P, PALM2AKAP2, PTH1R, RANGRF, DOHH, CRABP1, DOLK, EPCIP, RASSF9, PABPC1L2B,
HS6ST2, NDUFB9, S100A5, MFRP, MAP4, GRHPR, KRTAP11-1, RNF183, H4C16, C1QTNF1, COL11A1, AKR1C3, LOC100130256, PSMA4, ANPEP, HTR7P1, DRD5, HLA-B

Low expression (387):
NR4A2, ZNF121, GUCY2F, CENPH, UCP2, RAD54L2, GPR173, GAS2L1P2, TIMCCP1, PNLDC1, ZNF235, VPS13D, LINC01556, RPS4Y2, FAM74A1, TMED6, TTTY15, DDX19A, TPTE2P3, WDR62, SIRAL2, OR2A5, SNAP29, LINC00938, CYP4F35P,
EGF, NEURL3, MACC1, UBE2I, NYAP1, ACTR8, LRRC70, YIPF2, POLR1B, EXOSC6, RNPEP, CCDC116, MAP3K2, LOC388849, YWHAH-AS1, MLXIP, SLC26A1, DNAJC17, STRADA, TRAIP, LIN54, CT47B1, GPNMB, AGFG2, RDH13,
EIF1AY, EXOC4, CNOT12, ZNF28, TSPYL3, SEPHS1P4, KDM5D, U2AF2, JMJD4, TKTL1, SMARCE1, RRP7BP, FXYD3, PDE6H, PLXNA2, FABP7, TNNI2, LRRC42, GPALPP1, AXIN1, ADGRV1, SLC6A4, RNF38, LOC644083, TRIM46,
RECQL4, KNCN, ANKRD36BP1, TMEM43, HSD3B7, RUFY2, VHLL, CCDC157, CATSPERG, XAGE3, FAABTP, PHETA1, RABGAP1, CBY3, ADAMTS14, FLJ12825, PTPN9, ZNF682, SLC38A7, ASB5, PDS5A, CHMP3, COL22A1, MAPK7, RHCG,
OR4F21, NR4A3, HROB, CCL4, PFN3, HGFAC, FGF23, ZDHHC18, CKS1B, LOC728613, EFCAB3, MRPL49, VNN2, PUS7, ERF, HAUS5, FMNL3, PAX6, PDIA5, DMC1, TNFSF13B, PPP1R21, VAX1, TNNC1, USF3,
RBBP8NL, FBXW10, CFAP73, KRT71, JPH1, AP1M2, ZNF552, STKLD1, CTAGE1, TAF1L, ROR2, INTS5, OR10G3, DDX3Y, ZNF774, DIAPH3, RNF215, LOC730153, BTNL2, ZNF439, PRKN, SLC35A3, RILPL2, ZNF350, RCVRN,
LOC494141, ODAD2, HELZ, CABIN1, LOC100128361, OR4K1, BARX2, CHIT1, NOL4L, SAXO4, LOC100133315, FGFBP2, TSTD2, GCNT4, CAPN5, HOXB6, ABCB8, BOC, SPARCL1, HSF1, MAPK8, SRCAP, FSD1L, VHL, CYP26B1,
TNIP3, DNAJC7, INO80B, PMM2, PCARE, SNRNP40, TTTY10, GLI4, HNRNPA0, ODAM, NSD1, ELMO3, TEKT2, PDCD11, RSPO1, LOC100287728, PRDM1, DCUN1D3, SOCS7, CBL, RUVBL1, JUN, UBAP2L, ZNF721, UBAP2,
LOC729603, NPEPL1, PRR12, STX2, ZIM2, CENPW, ZXDC, CEP57L1, MEN1, BDKRB1, PRDM15, CLEC1A, USP9Y, FOSL2, LOC100190986, SPANXB1, ZNF408, HMCN2, SAP30BP, C17orf107, USP35, CIC, RBBP7, FBXW12, VGLL2,
GFOD1, RGP1, LOC100130285, JAKMIP2, TPH2, KLRG1, VIPR2, BAHCC1, RUNX1-IT1, IL17RD, RPL23AP64, KLRB1, ZNF587, PES1, ALG10, MTMR12, TUBGCP2, LOC200726, ZNF559, GFPT2, SSH1, ARHGAP39, CD200R1, ITPRIPL1, CREB3L1,
PCDHGB4, GMEB1, IRF2BP1, MALAT1, RREB1, THEMIS, PRSS45P, CTSG, UTY, GTF2H4, RAP1GAP2, MORN1, LYPD8, MNT, CEP89, KCNN2, CAPSL, KNTC1, BCAR1, SNX20, JUNB, CHUK, ZFP30, HYDIN, DKK2,
UBQLNL, LRRC57, CTAG1B, LOC100133211, RNASEH1, SEPTIN9, FZD8, JRK, LRRC56, CARNMT1, DCAF15, CDC23, PABPC1L, PUS10, CSAG3, TTTY14, RPL32P3, GAS2L1, FBXO46, LYZL4, SNRPCP2, PABPC4, DUSP1, GARIN1B, WRAP53,
TEX29, TAF15, PSPN, CCNJ, ERGIC1, TMEM266, G6PD, ARMCX1, OXCT2, FBXO38, LINC00552, MST1R, ELL3, ZNF285, GCGR, NR4A1, RBM8A, GPC4, HDIP1, ZBED4, EVC, CD47, CDC42BPB, RGS11, BCL2L1,
PPIL6, GABRE, ZNF544, TAMM41, BAHD1, VPS37C, MED26, NFIB, SHCBP1, L1CAM, HBM, COX19, CFAP92, LOC729141, PCDHGA4, LINC00471, HAUS2, CCNT1, ZNF436, ZNF562, FRMD8, CLHC1, SPATA6L, ISG20L2, RAPGEF1,
GLE1, COQ8B, ZSCAN21, FASN, SLC22A9, CNOT10, HIRA, ANKRD23, TTTY4B, FAM30A, NLGN2, KCTD13, CWC25, GSTM5, FTCD, POLQ, METTL2B, PGC, ZNF282, APOL5, ZNF837, IP6K1, PGBD3, ACP5, LINC00239,
DNAH2, SIRAL1, EXOC7, TIPE3, RBM48, HOOK3, KRT8P45, SSBP3, LOC643201, LRRC38, BMP8A, POLR1D

Gene set: superior colliculus, left
